Organism: Macaca mulatta
Source: Gene Ontology annotations
Aspect: cellular component
Evidence codes: IEA electronic annotation

Genes annotated directly: located in, IEA (5):
RAB39A RAB30 RAB39B STX17 PLEKHM1

GO term: autolysosome membrane
A lipid bilayer that surrounds an autolysosome, a single-membrane-bounded vesicle in which endogenous cellular material is degraded.
Identifier: GO:0120281
Parent terms: is a lysosomal membrane; part of autolysosome
